GO term: phosphoric ester hydrolase activity
Species: Arabidopsis thaliana
Database: Gene Ontology annotations
Description: Catalysis of the reaction: RPO-R' + H2O = RPOOH + R'H. This reaction is the hydrolysis of any phosphoric ester bond, any ester formed from orthophosphoric acid, O=P(OH)3.
Identifier: GO:0042578
Parent terms: is a hydrolase activity, acting on ester bonds
Child terms with annotated genes: phosphoric diester hydrolase activity (58); phosphatase activity (340); triphosphoric monoester hydrolase activity (2); diphosphoric monoester hydrolase activity (7)
Aspect: molecular function
Further genes annotated only to more specific terms: 397
Evidence codes: IBA biological aspect of ancestor; IEA electronic annotation

Genes annotated directly (1):
- IMPL2 (inositol monophosphatase family protein): enables, IBA

Genes annotated directly: enables, IEA (7):
NPC2, FBP, NPC6, SBPASE, NPC1, NPC3, HCEF1
